Organism: Homo sapiens
Source: Enrichr library Rummagene transcription factors
Set type: gene sets mined from supplementary tables of open-access papers
Resource: https://rummagene.com/

Genes (70):
- MAPK8 (mitogen-activated protein kinase 8)
- CD40 (CD40 molecule)
- NFKB1 (nuclear factor kappa B subunit 1)
- RIPK1 (receptor interacting serine/threonine kinase 1)
- MAP2K6 (mitogen-activated protein kinase kinase 6)
- MAPK9 (mitogen-activated protein kinase 9)
- NFKBIA (NFKB inhibitor alpha)
- TICAM1 (TIR domain containing adaptor molecule 1)
- TIRAP (TIR domain containing adaptor protein)
- IL12A (interleukin 12A)
- JUN (Jun proto-oncogene, AP-1 transcription factor subunit)
- CASP8 (caspase 8)
- PIK3CD (phosphatidylinositol-4,5-bisphosphate 3-kinase catalytic subunit delta)
- TLR4 (toll like receptor 4)
- TLR6 (toll like receptor 6)
- TICAM2 (TIR domain containing adaptor molecule 2)
- MAP3K8 (mitogen-activated protein kinase kinase kinase 8)
- CCL4 (C-C motif chemokine ligand 4)
- MAP2K3 (mitogen-activated protein kinase kinase 3)
- IRF5 (interferon regulatory factor 5)
- MAPK12 (mitogen-activated protein kinase 12)
- CHUK (component of inhibitor of nuclear factor kappa B kinase complex)
- MAP2K2 (mitogen-activated protein kinase kinase 2)
- LY96 (lymphocyte antigen 96)
- SPP1 (secreted phosphoprotein 1)
- TOLLIP (toll interacting protein)
- TLR5 (toll like receptor 5)
- TLR7 (toll like receptor 7)
- MAPK14 (mitogen-activated protein kinase 14)
- PIK3R3 (phosphoinositide-3-kinase regulatory subunit 3)
- IL12B (interleukin 12B)
- PIK3R2 (phosphoinositide-3-kinase regulatory subunit 2)
- AKT2 (AKT serine/threonine kinase 2)
- RAC1 (Rac family small GTPase 1)
- MAP2K1 (mitogen-activated protein kinase kinase 1)
- TBK1 (TANK binding kinase 1)
- PIK3CB (phosphatidylinositol-4,5-bisphosphate 3-kinase catalytic subunit beta)
- IKBKB (inhibitor of nuclear factor kappa B kinase subunit beta)
- TLR3 (toll like receptor 3)
- TAB1 (TGF-beta activated kinase 1 (MAP3K7) binding protein 1)
- MAPK10 (mitogen-activated protein kinase 10)
- AKT1 (AKT serine/threonine kinase 1)
- CD14 (CD14 molecule)
- IKBKE (inhibitor of nuclear factor kappa B kinase subunit epsilon)
- IRF7 (interferon regulatory factor 7)
- FOS (Fos proto-oncogene, AP-1 transcription factor subunit)
- MAPK11 (mitogen-activated protein kinase 11)
- MAPK13 (mitogen-activated protein kinase 13)
- MAP2K7 (mitogen-activated protein kinase kinase 7)
- TRAF6 (TNF receptor associated factor 6)
- MAPK1 (mitogen-activated protein kinase 1)
- TLR2 (toll like receptor 2)
- PIK3CA (phosphatidylinositol-4,5-bisphosphate 3-kinase catalytic subunit alpha)
- FADD (Fas associated via death domain)
- IL6 (interleukin 6)
- TRAF3 (TNF receptor associated factor 3)
- CD86 (CD86 molecule)
- IRAK4 (interleukin 1 receptor associated kinase 4)
- MAP2K4 (mitogen-activated protein kinase kinase 4)
- IFNAR1 (interferon alpha and beta receptor subunit 1)
- PIK3R1 (phosphoinositide-3-kinase regulatory subunit 1)
- CCL5 (C-C motif chemokine ligand 5)
- CCL4L2 (C-C motif chemokine ligand 4 like 2)
- TAB2 (TGF-beta activated kinase 1 (MAP3K7) binding protein 2)
- AKT3 (AKT serine/threonine kinase 3)
- MYD88 (MYD88 innate immune signal transduction adaptor)
- IFNAR2 (interferon alpha and beta receptor subunit 2)
- MAP3K7 (mitogen-activated protein kinase kinase kinase 7)
- CTSK (cathepsin K)
- CCL4L1 (C-C motif chemokine ligand 4 like 1)

Gene list: PMC8144624-41598 2021 90212 MOESM7 ESM.xlsx-apla04620 TLR LPS-Gene ID KEGG IRF6
Study: PMC8144624
